GO term: neural crest cell fate specification
Species: Gallus gallus
Database: Gene Ontology annotations
Description: The process in which a cell becomes capable of differentiating autonomously into a neural crest cell in an environment that is neutral with respect to the developmental pathway; upon specification, the cell fate can be reversed.
Identifier: GO:0014036
Parent terms: is a stem cell fate specification; part of neural crest cell fate commitment
Aspect: biological process
Evidence codes: IDA direct assay; IEA electronic annotation

Genes annotated directly (2):
- SOX9 (SRY-box 9): involved in, IDA PMID:10340758
- GSC (goosecoid homeobox): involved in, IEA
